Organism: Pseudomonas aeruginosa PAO1
Source: Gene Ontology annotations
Aspect: molecular function
Evidence codes: IEA electronic annotation

Genes annotated directly (1):
- PA0421 (hypothetical protein): enables, IEA

GO term: tryptophan 2-monooxygenase activity
Catalysis of the reaction: L-tryptophan + O2 = CO2 + H2O + indole-3-acetamide.
Identifier: GO:0050361
Parent terms: is a oxidoreductase activity, acting on single donors with incorporation of molecular oxygen, incorporation of one atom of oxygen (internal monooxygenases or internal mixed function oxidases)
